# striated muscle cell differentiation

Organism: Homo sapiens
Source: Harmonizome dataset GO Biological Process Annotations 2015
Set type: biological process

The process in which a relatively unspecialized cell acquires specialized features of a striated muscle cell; striated muscle fibers are divided by transverse bands into striations, and cardiac and voluntary muscle are types of striated muscle. (Gene Ontology, GO_0051146)

Genes (49):
- AKT1 (AKT serine/threonine kinase 1)
- AVPR1A (arginine vasopressin receptor 1A)
- BARX2 (BARX homeobox 2)
- BCL9 (BCL9 transcription coactivator)
- BMP2 (bone morphogenetic protein 2)
- CACYBP (calcyclin binding protein)
- CALR (calreticulin)
- CBY1 (chibby 1, beta catenin antagonist)
- CDH2 (cadherin 2)
- CHUK (component of inhibitor of nuclear factor kappa B kinase complex)
- CRIPTO (cripto, EGF-CFC family member)
- GATA6 (GATA binding protein 6)
- HACD1 (3-hydroxyacyl-CoA dehydratase 1)
- HRAS (HRas proto-oncogene, GTPase)
- IFT20 (intraflagellar transport 20)
- IFT88 (intraflagellar transport 88)
- IGF2 (insulin like growth factor 2)
- IGFBP5 (insulin like growth factor binding protein 5)
- ITGB1 (integrin subunit beta 1)
- KDM6B (lysine demethylase 6B)
- KLHL40 (kelch like family member 40)
- KRAS (KRas proto-oncogene, GTPase)
- MAPK14 (mitogen-activated protein kinase 14)
- MEF2C (myocyte enhancer factor 2C)
- MESP1 (mesoderm posterior bHLH transcription factor 1)
- MET (MET proto-oncogene, receptor tyrosine kinase)
- MTPN (myotrophin)
- MYEF2 (myelin expression factor 2)
- MYOCD (myocardin)
- MYOD1 (myogenic differentiation 1)
- NKX2-5 (NK2 homeobox 5)
- NOX4 (NADPH oxidase 4)
- NRAS (NRAS proto-oncogene, GTPase)
- NRG1 (neuregulin 1)
- RARA (retinoic acid receptor alpha)
- RARB (retinoic acid receptor beta)
- RB1 (RB transcriptional corepressor 1)
- RXRA (retinoid X receptor alpha)
- RXRB (retinoid X receptor beta)
- SHH (sonic hedgehog signaling molecule)
- SIX4 (SIX homeobox 4)
- SKI (SKI proto-oncogene)
- SLC9A1 (solute carrier family 9 member A1)
- SORT1 (sortilin 1)
- SOX6 (SRY-box transcription factor 6)
- SPAG9 (sperm associated antigen 9)
- TBX3 (T-box transcription factor 3)
- TBX5 (T-box transcription factor 5)
- TSC1 (TSC complex subunit 1)

Link: http://amigo.geneontology.org/amigo/term/GO:0051146
